OTOP2 (Homo sapiens): relations recorded in MSigDB transcription factor motif sets

OTOP2 has its expression controlled by GATA1; GATA3; GFI1; HOXA9; ITGAL; LMO2; MAZ; MEIS1; PAX2; SREBF1.